microRNA set: UDP-N-acetylglucosamine-dolichyl-phosphate N-acetylglucosaminephosphotransferase activity (GO:0003975)
Species: Homo sapiens
Database: miEAA, GO Annotations indirect mature

microRNAs (1):
- hsa-miR-98-5p
